SM1R.aa
Caenorhabditis elegans, Alliance of Genome Resources curated wild-type expression

post-embryonic cell of pedigree SM1R.aa

Identifier: WBbt:0007299
Parent terms: is a post-embryonic cell

Genes expressed here (1):
- dig-1 (Mesocentin): (Nematoda Life Stage, in situ reporter) PMID:16887823
